# Disseminated infection with mycobacterium avium complex

Organism: Homo sapiens
Source: Enrichr library Rare Diseases AutoRIF Gene Lists
Set type: genes associated with a disease
Resource: https://amp.pharm.mssm.edu/geneshot/

Genes (69):
CD68 GAN CCL2 TGFB1 APC CXCR4 IGFBP3 IFNGR2 CD40 CD28 BCR STAT1 NODAL MAK RPSA BAX CD4 CXCL12 CHIA ARC CIITA MAL BAD LEPR SRI
RAG1 NOTO CDC42 TUB MSC MSN IL10 EMB ALB TANK HLA-DMB CD27 KIR2DL3 NTM CEL TLR2 TNF IL12RB1 TGFB2 CAPS UBC CFTR EN2 HLA-DQB1 BID
CD14 CD2 CA2 ELL ANG ACE HLA-DRB1 HLA-DMA TF STAR IFNGR1 POLL CD86 PIP MARS1 RHO MARCO C3 SPP1
